# ETV6 (ETS variant transcription factor 6)

Organism: Homo sapiens
Source: ChEA3 tissue library, upper GI
Content: genes co-expressed with the factor in samples of this tissue

Co-expressed genes (300):
GPR88, AC098614.1, RP11-123M21.2, CDC20P1, RP11-680H20.1, ZNF534, RP11-428P16.3, NAGA, GSTA9P, RPS7P4, CDH23, ZSWIM4, C8orf58, BMS1P9, XXBAC-B476C20.10, RP11-529K1.3, STRN4, RPL7AP71, ZNF485, RP11-544A12.5, LMF1, SNRPCP9, CHRD, BRINP1, TBX18,
CLEC4A, MEP1B, ZEB2P1, RP4-641G12.3, TMCO6, BMS1P10, CDKN2C, KLF11, PLEKHG7, EPS15, MTUS2, RPL23AP43, RP11-252I14.1, STAT5A, RAD17, TREX2, B9D2, AC073052.1, GEMIN2, RPS27AP2, BMS1P15, CTDP1, WSCD2, AC009961.2, PPP1CC,
ZNF135, PIKFYVE, ENOPH1, CAMK1D, FAM20B, NKRF, TXNL4B, PIGZ, C8orf34, RP11-9D8.1, RP11-163G10.2, FAM174A, DCAF17, SHC1, MTMR12, RABEPK, TRPC6, RP11-372E1.1, RP11-365F18.3, MAP3K1, B3GNT8, CALCB, RPS18P6, EMILIN2, PCDHB2,
PLAC9, DNAJB5, CDH4, ARRB1, ACER1, SLC45A1, CES1P1, AOX2P, C4orf46, ANP32BP3, SOSTDC1, RP11-793H4.1, PLPPR4, ABCB8, TNRC6A, RP11-618M23.1, DMXL2, BPIFB5P, CTC-441N14.4, EIF4A1P13, RP11-616L12.4, ZHX1-C8orf76, RP11-576C12.1, RP13-461N9.2, MTCYBP4,
RP11-16L9.1, CST12P, RP11-30P6.1, FHIP2A, IKZF5, KRTAP24-1, RPL18AP15, CNOT7P2, NPM1P18, ANKZF1, ATP6V1D, IRF7, IL9R, SMPD4P2, SCRT2, PHF14, RPL9P2, SUCLA2P1, TRIM49D1, ZGRF1, SHF, AC023271.1, PDE1B, LNX2, CLEC4M,
NTS, GPX6, MS4A13, ENTPD2, ZNF524, RPL27AP5, PER1, MORN5, KLHDC7B, CNDP2, PRKAR1A, MIER3, SULF1, MDH1B, EDIL3, RP11-8L18.2, MAP4K4, TSPY5P, ST8SIA5, NR3C2, RP11-350J20.9, RPL21P13, RP11-293B20.2, LINGO3, PGF,
HIBCH, RP3-423B22.5, TCN2, INTS7, MAN1A1, MANBA, RCL1, DHX29, RP11-571F15.2, RP1-152L7.8, MXD4, ACTRT3, RP4-775C13.1, RP11-651J20.1, VWC2, BMS1P11, MGMT, HLA-DQB2, CDV3P1, ATP6V1G2-DDX39B, AADAT, ANKRD10, GBP2, XAGE5, OR2B2,
WDFY4, TRBC2, GLDN, AC009133.22, PF4, DLX4, IMPA2, RTP1, MEF2A, SSR3, RP4-673D20.6, FEZF1, PPIL6, RP11-159H3.1, RPL12P37, PDGFC, MS4A4A, ELP3, RETREG3, COMMD2, AC093142.2, HTR3A, ZNF675, ZNF772, GCK,
ZNF324, SYNGAP1, IL15RA, CD48, DDX4, DPY19L4, RNF10, STIMATE, MPC1, RASL12, UQCC4, RP11-356O24.1, ZNF8-ERVK3-1, NIPAL4, RP5-1052I5.2, CHKB, RPL12P30, AC113404.1, PLPPR3, INSR, PTAFR, VAC14, BMS1P13, GIPC2, B3GALNT1,
PGRMC2, EVC2, KIF3C, RP11-54D18.2, DNTTIP1, SDR16C6P, SPATA31A7, DUSP23, MIB1, TBC1D9B, NAALADL1, CHURC1-FNTB, AMPD2, STATH, IRAK2, DUXAP7, GALNTL6, TNRC18P3, MGAT1, SCN4B, CCNJ, IL10RA, MAT2B, ENPP2, GCNT3,
ADGRG5, RP5-1022E24.6, HADHB, SLA, YWHAH, FIZ1, CLK2, CXCR5, RNF144B, FAM86B2, MTMR11, NLRP2B, BAIAP2L1, RP11-548K12.2, SLC46A3, MALSU1, BAG5, LYVE1, ZNF395, RPH3A, USP12, NAPG, PLA2G2D, TFEC, TNF,
C8A, ADTRP, HHEX, F13A1, GPR108, ARHGAP10, RP11-101O6.2, PPP1R3D, ARHGDIB, TRAK1, CILP, TRAPPC2L, CIMAP3, GINS2, CTC-563A5.4, TAF9BP1, P2RY14, GNAT2, RPL37P2, MXRA7, GDNF, CCR5, PRKAB1, FNDC4, NME9
